# hyaloid vascular plexus regression

Organism: Homo sapiens
Source: Gene Ontology annotations
Aspect: biological process
Evidence codes: IEA electronic annotation; ISS sequence or structural similarity

The developmental process in which the hyaloid vascular plexus is destroyed as a part of its normal progression.

Genes annotated directly (2):
- FLT1 (fms related receptor tyrosine kinase 1): involved in, ISS
- SLC17A6 (solute carrier family 17 member 6): involved in, ISS

Genes annotated directly: involved in, ISS; IEA (5):
DRD2, SLC6A3, TH, OPN5, OPN4

Identifier: GO:1990384
Parent terms: is a anatomical structure regression; part of camera-type eye development
